# distal myopathy 1

Organism: Rattus norvegicus
Source: Alliance of Genome Resources disease annotations
Evidence codes: IEA electronic annotation

A distal myopathy that is characterized by autosomal dominant inheritance that has material basis in mutation in the MYH7 gene on chromosome 14q11.2.

Associated genes (1):
- Myh7 (myosin heavy chain 7): implicated via orthology, IEA based on MYH7 (Hsa)

Identifier: DOID:0070197
Synonyms: distal 1 myopathies; distal myopathy type 1; Gowers disease; Laing distal myopathy; Laing early-onset distal myopathy; MPD1
Parent terms: is a autosomal dominant disease; is a distal myopathy
